Organism: Mus musculus
Source: Enrichr library TargetScan microRNA 2017
Set type: predicted targets of a microRNA
Resource: http://www.targetscan.org/

Genes (1987):
2900026A02Rik, 4833439L19Rik, Aak1, Aard, Aars2, Abat, Abca5, Abca8b, Abcb10, Abcg1, Abcg4, Abhd17c, Abhd2, Abhd5, Abi3bp, Abl2, Abtb3, Acan, Ace, Acer2, Acer3, Ccr9, Acsm3, Actr1a, Acvr1c,
Adad2, Adam19, Adam22, Adamts10, Adamts15, Adamts17, Adamts4, Adamts5, Adamtsl3, Adamtsl4, Adar, Adarb1, Adcyap1r1, Adgra1, Adgrf1, Adgrg3, Adgrl1, Adk, Adora1, Adprh, Adra1a, ADSS, Aen, Afap1, Afap1l1,
Afdn, Aff2, Aff4, Agfg1, Aggf1, Agk, Agpat3, Agpat4, Agpat5, Agps, Agrn, Ahnak, Aif1l, Ak2, Ak3, Akap5, Akap6, Akirin1, Akr1b1, Akr1d1, Akt3, Alg13, Als2cl, Alx1, Amd1,
Amer1, Ammecr1, Amotl1, Angel1, Ankdd1a, Ankrd33b, Ankrd52, Ankrd55, Ano1, Ano6, Antxr2, Anxa11, Ap3m1, Ap3m2, Hap1, Aplnr, Aplp2, APOL1, Apol7a, Apol8, Apold1, Appbp2, Aqp1, Aqp4, Arb2a,
Arf3, Arf6, Arfgef1, Arfip2, Arhgap19, Arhgap26, Arhgap31, Arhgap39, Arhgap5, Arhgef12, Arhgef3, Arhgef37, Arhgef6, Arhgef7, Arid3b, Arih1, Arih2, Arl1, Arl2, Arl4c, Armc8, Armcx6, Arnt, Arnt2, Arpc5,
Arpin, Arrb1, Arrb2, ARRDC1-AS1, Arrdc4, Asap2, Asb1, Asb10, Asb8, Ascl1, Asic1, Bnc1, Asxl1, Atad3a, Atf7, Atg101, Atg12, Atg13, Atg16l1, Atg2b, Atg4b, Atg9a, Atoh8, Atp13a3, Atp2b1,
Atp2b2, Atp2b4, Atp5pf, Atp7b, Atp8a2, Atp8b2, Atp9a, Atpaf1, Atrn, Atxn1, Atxn10, Atxn3, Atxn7, Atxn7l1, Atxn7l3, Avpr1b, Axin1, B3galnt2, B3galt1, B3gat1, B3gnt2, B4galt1, B4galt6, Bace1, Bag1,
Bahd1, Bak1, Bbs1, Bcl11a, Bcl11b, Bcl2l11, Bcl6b, Bcl9l, Bclaf3, Bcorl1, Bdh1, Bean1, Bend3, Bet1l, Bgn, Bhlhe22, Bhlhe41, Bicd2, Bicdl1, Bin3, Blcap, Bloc1s2, Bltp3a, Bmp3, Bmp8a,
Bmp8b, Borcs6, Bpnt2, Brap, Brwd1, Brwd3, Btbd1, Btbd9, Btla, Bzw1, C10ORF105, C11ORF45, C11ORF95, C12ORF66, C15ORF32, C15ORF62, C17ORF50, C17ORF78, C1ORF21, C1ORF50, C1ORF52, C1ORF54, C1qc, C1ql4, C20ORF85,
C21ORF62, C22ORF46, C2cd2l, C2cd4c, C2ORF72, C5ORF42, C6ORF106, C6ORF120, C6ORF223, C6ORF62, C6ORF89, C7ORF26, C8ORF44-SGK3, C9ORF152, Ca12, Ca6, Cacna1b, Cacna1e, Cacnb3, Cacnb4, Cacng2, Cacng6, Cacul1, Calca, Calm1,
Calml3, Calml4, Caln1, Calu, Camk2g, Camkk2, Cant1, Capn5, Capn6, Carf, Cask, Casz1, Cav1, Cavin1, Cbfb, Cbl, Cbx5, Cbx7, Ccbe1, Ccdc102a, Ccdc33, Ccdc85c, CCL13, Ccl8, Ccnd1,
Ccnd2, Ccni, Ccser2, Cd164l2, Cd207, Cd300lb, Cd83, Cd8a, Cd93, Cd96, Cdc25a, Cdc27, Cdc42bpb, Cdc42se2, Cdca4, Cdcp1, Cdh1, Cdh6, Cdk18, Cdk5r1, Cdk9, Cdkn1a, Cds1, Cds2, Cdx2,
Cdyl, Cebpa, Celf1, Celf2, Celsr1, Celsr2, CENPBD1, Cenpl, Cep41, Cep97, Cept1, Cers3, Cers6, CES2, Cfap126, Cfap263, Cfdp1, Cgnl1, Chchd7, Chic1, Chmp1a, Chn2, Chrdl1, Chrna2, Chrnb2,
Chst10, Chst15, Chst3, Chtf8, Ciita, Cimap2, Cipc, Cisd3, Clcf1, Clcn5, Cldn19, Cldn22, Clec16a, Clec2l, Clec3a, Clic4, Clic5, Clic6, Clint1, CLLU1, Clmn, Cln6, Clrn1, Clspn, Cluh,
Clxn, Cmklr1, Cnot11, Cnst, Cntln, Cog3, Col11a1, Col26a1, Col5a3, Colgalt2, Commd9, Cops8, Coro2a, Coro2b, Cox10, Cox14, Cox18, Coxfa4, Cplx2, Cpm, Cpsf6, Cpxm2, Creb1, Creb3l2, Crebrf,
Crhr2, Crispld2, Crnkl1, Crtc3, Csnk1e, Csnk2a1, Cspg4, Csrnp2, Csrnp3, Cst9, Ctbs, Ctdsp1, Ctnna1, Ctsc, Ctxn2, Ctxn3, Cul5, Cux1, Cxadr, Cxcl2, Cxcl3, CXORF40A, Cxxc1, Cyb5d1, Cyb5rl,
Cybrd1, Cygb, Cyld, Cyp17a1, Ahrr, Cyp1b1, Cyp7a1, Cyth3, Cyyr1, D5Ertd579e, D630045J12Rik, Dbt, Dcaf10, Dcaf11, Dcaf12l1, Dcaf7, Dcp2, Dctn4, Dcun1d3, Dcx, Ddah2, Ddr1, Ddx11, Ddx17, Ddx42,
Ddx55, Ddx6, DEFB103B, Dele1, Dennd10, Dennd4a, Denr, Des, Dgcr2, Dgkd, Dhfr, Dhh, Dio2, Dlat, Dlc1, Dlg2, Dlg3, Dmd, Dmp1, Dmrta2, Dmwd, Dnaja2, Dnaja4, Dnajb2, Dnajc14,
Dnajc16, Dnajc30, Dnajc6, Dnal1, Dnal4, Dnm2, Dnm3, Dnmbp, Dnpep, Dock8, Dok4, Dolpp1, Dpf1, Dpy19l3, Drp2, Dpysl3, Dqx1, Dsc2, Dst, Dtx2, Dtx3l, Dusp4, Dync1li1, Dync1li2, Dyrk1b,
E2f2, E2f3, Eaf1, Ebf1, Ece1, Ece2, Echdc1, Edar, Edrf1, Eea1, Eepd1, Efemp2, Efna3, Egflam, Egr2, Ehd1, Eif1, Eif1b, Eif4b, Eif4g2, Eif5a, Elavl1, Elavl3, Elmo2, Elovl6,
Emp2, Enah, Endod1, Ensa, Enthd1, Entpd2, Entrep1, Eny2, Hlf, Epb41, Epb41l4b, Epb41l5, Epdr1, Epg5, Epha10, Epha8, Eras, Erc1, Ercc2, Ercc4, Ermap, Ermn, Ermp1, Erp29, Esrrg,
Esyt3, Etf1, Etfrf1, Ethe1, Ets1, Etv6, Eva1a, Exoc2, Exoc7, Exog, Exosc5, Exph5, Extl1, F2rl1, Fa2h, Fads6, Fah, Fam107a, Fam110d, Fam135a, Fam13c, Fam163a, Fam167a, Fam168b, Fam174b,
Fam216b, Fam219b, Fam221b, Fam241a, Fam43a, Fam43b, Fam78a, Fam81a, Fam89a, Far1, Farsb, Fasl, Fastkd2, Fat2, Fbxl18, Fbxl20, Fbxl5, Fbxl7, Fbxl8, Fbxo10, Fbxo21, Fbxo31, Fbxo33, Fbxo41, Fchsd1,
Fchsd2, Fcrla, Fem1c, Ferd3l, Fez2, Fgd3, Fgd4, Fgf12, Fgf2, Fgfbp3, Fgfrl1, Fhdc1, Fibcd1, Fjx1, Fkbp10, Fkbp1a, Flad1, Flcn, Flg2, Flnc, Fmn1, Fmnl3, Fndc5, Fnta, Fosl2,
Foxa3, Foxi2, Foxk2, Foxn2, Foxn3, Foxn4, Foxo3, Foxp1, Foxp4, Foxr2, Fras1, Frem2, Frmd4a, Fshb, Fundc2, Fut4, Fxn, Fxr2, Fyco1, Fzd1, Fzd4, Fzd7, G2e3, Gadd45b, Gadl1,
Galnt1, Galnt10, Galnt12, Galnt13, Galnt16, Galnt17, GALNT8, Gan, Garem2, Gas7, Gatad2b, Gba1, Gcdh, Gch1, Gclc, Gcsam, Gdf11, Gemin8, Get4, Gfer, Gfpt1, Gfra1, Gga1, Ghr, Gigyf1,
Gimap6, Gja3, Gjb1, Gjb5, Gldn, Glipr1, Glipr2, Glis2, Glp1r, Gls2, Glul, Glyat, Gmfb, Gnai2, Gnat1, Gnb1l, Gnl1, Golim4, Golt1b, Gosr2, Got2, Gpam, Gpatch4, Gpd1, Gpd1l,
Gpihbp1, Gpr107, Gpr12, Gpr173, Gpr26, Gpr39, Gpr61, Gpr62, Gprc5a, Gprc5c, Gprin1, Gpx8, Gramd1c, Gramd2a, Grb10, Grem2, Grhpr, Gria2, Grik3, Grin2a, Grin2b, Grk2, Grk6, Grm3, Grm6,
Gtf3c5, Gtpbp1, Gtpbp10, Gyg1, H6pd, Hacd3, Hacd4, Hao1, Has2, Hbp1, Hcfc1, Hcn1, Hcn2, Hcn4, Hdac4, Hdac8, Hddc2, Hddc3, Hdlbp, Hectd3, Hecw2, Helz, Hemk1, Hepacam, Hes2,
Hes7, Heyl, Hif1an, Higd2a, Hip1, Hipk1, Hipk2, HIST2H2BF, Hltf, Hmgb3, Hmgcl, Hmgxb4, Hnf1a, Hnrnpdl, Hnrnpul1, Hnrnpul2, Hook1, Hook3, Hoxb3, Hoxb4, Hoxb6, Hoxc11, Hoxc5, Hpcal4, Hpse2,
Hr, Hrh4, Hs6st1, Hs6st3, Hsd3b1, Hsf5, Hspa12b, HSPA6, Htr1d, Hycc1, Ica1l, Icmt, Id1, Ide, Ier2, Ier5l, Ifit2, Ifnar1, Ifrd2, Ift80, Igdcc4, Igf1, Igf1r, Igf2, Igf2bp1,
Igf2bp2, Igf2bp3, Igfbp3, Igfbp4, Igfn1, Iglon5, Igsf11, Igsf9b, Ikbkb, Ikzf1, Il10ra, Il11, Il17ra, Il17rd, Il18r1, Il1r1, Il1rap, Il22ra2, Il23r, Il6ra, Ildr2, Inhbb, Inka2, Ino80d, Inpp4a,
Inpp4b, Ipcef1, Ipmk, Ipo13, Ipo9, Iqce, Iqsec1, Irag1, Irf2bp1, Irf6, Irf9, Irs1, Ism2, Isoc1, Isx, ISY1-RAB43, Itfg2, Itga4, Itgav, Itgb3, Bri3, Itpk1, Itpkb, Itpr2, Itpripl2,
Itsn1, Jade1, Jakmip3, Jam3, Jarid2, Jcad, Jdp2, Jmjd7, Jmy, Junb, Kat14, Katnal1, Katnip, Kcnc1, Kcnc2, Kcnd1, Kcne3, Kcng3, Kcnh6, Kcnj2, Kcnj9, Kcnk1, KCNK17, Kcnk5, Kcnk6,
Kcnmb2, Kcnn3, Kcnv1, Kctd10, Kctd16, Kctd2, Kctd20, Kdm2a, Kdm3b, Kdm6b, Kdr, Kdsr, Keap1, Khnyn, Khsrp, KIAA0355, KIAA1147, KIAA1211, KIAA1755, Kif19a, Kif1b, Kif1c, Kif21b, Kif3c, KIF4A,
Kif5c, Kl, Klf1, Klf12, Klf15, Klf16, Klf4, Klf5, Klf9, Klhdc10, Klhdc7a, Klhdc8b, Klhl14, Klhl23, Klhl42, Klhl5, Klhl8, Kmt2a, Kmt2d, Krt23, Krtap5-2, Ky, L2hgdh, Lamc2, Lamtor1,
Lancl3, Larp1, Lasp1, Lbh, LCE2B, Lcn2, Lcor, Ldah, Ldb3, Ldlrad2, Lefty2, Leng8, Lep, Leprot, Letmd1, Lfng, Lgi3, Lgsn, Lhfpl2, Lhfpl6, Lifr, Lin7c, LINC00598, LINC01565, LINC01600,
Lipg, Lipt1, Lman1, Lmln, Lmna, Lmnb1, Lmo2, Lmtk2, Lmx1b, Lonrf2, Lpar2, Lpgat1, Lpin2, Lpl, Lpp, Lratd1, Lratd2, Lrch1, Lrig1, Lrp2bp, Lrp4, Lrp6, Lrp8, Lrrc10, Lrrc15,
Lrrc55, Lrrc69, Lrrc8a, Lrrfip1, Lrrk1, Lrtm2, Lsamp, Lsm14b, Lsm4, Lsmem2, Ltn1, LTO1, Ltv1, Luzp2, Ly9, Lynx1, Lypd6, Lyrm9, Lzts3, M1ap, Maco1, Mafb, Mafg, Mafk, Magix,
Mall, Maml2, Maml3, Manbal, Map3k13, Map3k21, Map4, Map7d2, Map9, Mapk14, Mapk4, Mapre3, Marchf1, Marchf3, Marveld2, Masp2, Matn1, Mavs, Mb, Mbd1, Mbd4, Mcfd2, Mcm3, Mcts1, Mdga1,
Mdga2, Mdp1, Mecp2, Med22, Med9, Mef2a, Mef2d, Megf8, Meltf, Hgf, Metrn, Mettl14, Mettl8, Mex3a, Mfsd6, Mfsd6l, Mgat4a, Mgmt, Mical3, Micu3, Mief1, Mif4gd, Minpp1, Mip, Mitf,
Mks1, Mkx, Mlana, Mmp10, Mme, Mob1b, Mobp, Mocs1, Moxd1, Mpdu1, Mpeg1, Mpp7, Mprip, Mrap2, Mrm1, Mrpl27, Mrpl43, Mrps11, Ms4a1, Msi1, Msl1, Msrb2, Msrb3, Msx2, Mtf1,
Mtmr6, Mtmr9, Mtpn, Mtr, Mtss2, Mturn, Muc15, Mul1, Mxd1, Mxd4, Myl9, Mylk, Myo18a, Myo5a, Myo5b, Myocd, Myod1, Myom3, Myorg, Myoz2, Mysm1, N4bp3, Naa30, Naa40, Nab1,
Nabp1, Nacc2, Nanos1, Nanos2, Nat8l, Nat9, Nav2, Ncbp2, Nck2, Nckap5l, Nckipsd, Ncoa3, Ncr3-ps, Ncs1, Ndor1, Ndrg2, Ndufaf4, Ndufb2, Nebl, Necab1, Nectin4, Nedd4l, Nell2, Neo1, Nes,
Neurl1b, Neurod4, Nexmif, Nf1, Nf2, Nfam1, Nfasc, Nfatc4, Nfia, Nfkbib, Nhlh1, Nhlh2, Niban1, Nipa1, Nkpd1, Nlgn2, Nlk, Nlrp1a, Nmnat2, Nol12, Nol3, Arc, Nolc1, Notch2, Nploc4, Cnp,
Nprl2, Nptx1, Nptxr, Nr2c2, Nr2c2ap, Nr2e1, Nr5a2, Nrg2, Nrip1, Nrxn1, Nsd1, Nsun2, Nt5c2, Ntn1, Ntrk2, Ntsr1, Nudt16, Nudt19, Nudt21, Nudt4, Numa1, Nwd1, Nxpe3, Nxph2, Nxph3,
Oas2, Oga, Opcml, Opn5, Oprd1, Oprl1, Osbpl7, Ostm1, Otub1, Otud1, Otud3, Otud4, Otud7b, Otulin, P2rx1, Pacsin3, Pafah1b1, Paip2b, Pakap, Pald1, Palm, Pals1, Pank4, Paqr3, Paqr6,
Paqr7, Pard3b, Parg, Parp8, Parva, Pax1, Pcdh1, Pcdh11x, PCDH11Y, Pcdh15, Pcdhb5, Pcdhga11, Pcsk7, Pcyox1, Pdap1, Pdcd1lg2, Pdcd4, Pde11a, Pde2a, Pde3a, Pde4a, Pde4d, Pde4dip, Pde6g, Pde7b,
Pde8b, Pdgfb, Pdgfra, Pdk3, Pdlim2, Pdlim4, Pdp2, Pdpk1, Pdss2, Pdx1, Pdzd2, Peak1, Pelo, Per2, Pex11b, Pex12, Pfas, Pfkfb2, Pfkfb3, Pgk1, Pgm2l1, Pgr, Pgrmc1, Phactr2, Phc3,
Phf14, Phf21a, Phf8, Phip, Pigt, Pik3ip1, Pik3r3, Pik3r4, Pik3r5, Pim2, Pip4k2b, Pirt, Pitpna, Pitpnm2, Pkhd1, Pkib, Pkp4, Pla2g12a, Pla2g3, Pla2g4e, Plaat5, Plau, Plcd3, Plekha2, Plekha6,
Plekha8, Plekhm1, Plekhn1, Plin1, Plp2, Plscr4, Plvap, Plxna1, Plxna2, Plxnc1, Pm20d1, Pml, Pnma8a, Pnoc, Pnpla6, Poc1b, Poldip3, Pole3, Polr1d, Polr3g, Polr3h, Pomt2, Pou2f1, Pou3f1, Ppargc1b,
Ppfia4, Ppip5k2, Ppm1a, Ppm1b, Ppm1e, Ppme1, Ppp1r13l, Ppp1r15b, Ppp1r17, Ppp1r1b, Ppp1r9b, Ppp2r2c, Ppp2r5b, Ppp2r5c, Ppp3r1, Prdm15, Prdm16, Prdx2, Prickle1, Prickle2, Prickle4, Prima1, Prkaa2, Prkab2, Prkag1,
Prkca, Prkcb, Prkce, Prkcz, Prkd1, Prkd3, Prnd, Proc, Prom2, Proser2, Prpf4b, Prph2, Prr12, Prr15, Prrc1, Prrx1, Prss8, Prtg, Prune1, Psapl1, Psd3, Psd4, Psmg4, Pstpip2, Ptar1,
Ptbp3, Ptch1, Ptch2, Ptges, Ptgfrn, Ptgir, Ptgr2, Ptgs1, Ptk2b, Ptp4a1, Ptpa, Ptpn11, Ptpn14, Ptpn3, Ptprb, Ptprj, Ptprs, Ptprt, Pts, Pum2, Pwwp2a, Pxdn, Tns1, Pycr2, Pyroxd1,
Qsox2, Qtrt2, Rab11a, Rab11fip1, Rab11fip5, Rab20, Rab22a, Rab2b, Rab3b, Rab3d, Rab40c, Rab43, Rab8b, Rabep1, Rad51b, Rad51d, Rad9a, Rag1, Ralgapa2, Ralgapb, Ralgps1, Ralyl, Ranbp10, Rap1gap2, Rap2a,
Rap2b, Rap2c, Rapgef2, Rapgef3, Rapgef5, Rapgefl1, Raph1, Rasal2, Rasl10b, Rassf10, Rassf2, Rassf6, Rassf8, Rbbp4, Rbfox1, Rbfox2, Rbm18, Rbm3, Rbm33, Rbm4, Rbms2, Rbms3, Rcor3, Reep1, Reep2,
Relb, Rell1, Rere, Rerg, Ret, Retreg3, Rexo4, Rflnb, Rgs4, Rgs5, Rgs6, Rhbdl3, RHCE, Rhcg, Rhd, Rhou, Rhov, Rhpn2, Ric1, Ric8b, Rimbp2, Rimkla, Rimklb, Rims3, Rmdn3,
Rnase11, Rnaseh1, Rnd2, Rnd3, Rnf138, Rnf144a, Rnf152, Rnf167, Rnf169, Rnf187, Rnf222, Rnf224, Rnf44, Rora, Rp1l1, Rps6kc1, Rrp7a, Rsbn1, Rsrc2, Rtl5, Rtn1, Rtn4, Rtp1, Runx1, Runx1t1,
Rxfp3, S100A11P1, S1pr4, Sack1c, Samd12, Samd4, Samd8, Sap30l, Sapcd1, Sar1a, Saxo6, Sbf1, Sbno1, Cd36, Scarb2, SCD5, Scn2a, Scn2b, Scn4b, Scrt1, Sdhd, Sdk1, Sdk2, Sec14l1, Sec14l2,
Sec14l3, Sec61a1, Selenoi, Sema3b, Sema3f, Sema3g, Sema4g, Sema6b, Sema7a, Senp1, Sla, Septin3, Serf2, Serinc1, Serp1, Serpine1, Sertad2, Sestd1, Setd1b, Setd3, Setd5, Setd7, Sez6l, Sez6l2, Sfrp1,
Sftpb, Sfxn3, Sfxn5, Sgcb, Sgcd, Sgcg, Sgk3, Sgo1, Sgsm2, Sh2b1, Sh2d2a, Sh3pxd2a, Sh3rf3, Sh3tc2, Shc2, Shc4, Shisa6, Shisa7, Shisa9, Shroom3, Shroom4, Siah3, Sik2, Slc11a1, Slc12a3,
Slc12a5, Slc13a3, Slc16a1, Slc16a6, Slc17a7, Slc17a8, Slc1a1, Slc1a2, Gda, Slc25a25, Slc25a4, Slc26a2, Slc2a12, Slc2a13, Slc30a6, Slc30a7, Slc35a2, Slc35d1, Slc35f3, Slc38a1, Slc39a7, Slc39a8, Slc40a1, Slc44a1, Slc46a1,
Slc4a1, Slc4a2, Slc52a3, Slc5a11, Slc5a12, Slc5a2, Slc5a3, Slc5a7, Slc6a17, Slc6a6, Slc7a14, Slc7a1, Slc7a2, Slc7a6, Slc7a8, Slc8b1, Slc9a2, Slc9a8, Slco2a1, Slfn5, Slitrk4, Smad3, Smad4, Smarcc1, Smarcc2, Smarce1,
Smc1a, Smc5, Smchd1, Smim12, Smoc1, Sntb1, Sntb2, Snx1, Snx16, Snx18, Snx21, Snx3, Snx6, Soat1, Socs1, Sorcs2, Sord, Sorl1, Sost, Sox10, Sox5, Sox9, Sp8, Spata13, Spata6,
Spata6l, Specc1l, Speg, Spock2, Sppl2b, Spr, Spred1, Sprn, Sprr1a, Sprtn, Spryd3, Sptb, Sptlc3, Sptssa, Srebf1, Srgap3, Srpk1, Srpra, Srpx2, Ss18l1, Ssc4d, Ssh2, Sst, SSX1, SSX2,
SSX2B, SSX5, SSX7, St3gal2, St6gal1, St7l, St8sia1, Stard13, Stard3, Stard4, Stat1, Stc2, Stimate, Stk16, Stk17b, Stk24, Stk38l, Stn1, Strn, Stub1, Stx3, Stxbp5, Suds3, Sufu, Sult4a1,
Sun2, Suox, Supt3, Susd4, Svil, Syn2, Sync, Syncrip, Syngap1, Syngr1, Synj1, Synj2bp, Synpo2, Sypl2, Sys1, Syt1, Syt11, Syt12, Syt2, Syt7, Szrd1, Szt2, Tab1, Taco1, Tada1,
Taf12, Tafa5, Tal1, Tardbp, Tars3, Tasp1, Tatdn2, Tbc1d13, Tbc1d20, Tbc1d21, Tbc1d22a, Tbc1d22b, Tbc1d30, Tbc1d9, Tbkbp1, Tbx15, Tbx19, Tbx5, Tcap, Tceanc2, Tcof1, TCP10L2, Tcta, Tdg, Tead1,
Tenm1, Tenm4, Tex19.1, Tex22, Tex38, Tfcp2, Tfeb, Tfec, Tff3, Tgfb2, Tgfbr3, Tgm2, Thap2, Thbd, Thbs1, Thrb, Thsd4, Timm44, Timm50, Timp3, Tk2, Tlcd3b, Tlcd4, Tln2, Tm7sf3,
Tm9sf3, Tmbim1, Tmcc1, Tmcc3, Tmem102, Tmem117, Tmem120b, Tmem121b, Tmem151b, Tmem174, Tmem181a, Tmem182, Tmem184b, TMEM189-UBE2V1, Tmem201, Tmem204, Tmem215, Tmem229b, Tmem231, Tmem235, Tmem260, Tmem268, Tmem33, Tmem37, Tmem50a,
Tmem51, Tmem59l, Tmem62, Tmem63a, Tmem86a, Tmem87b, Tmem91, Tmem95, Tmod2, Tmod3, Tmppe, Tmprss2, Tmprss5, Tnc, Tnfaip1, Tnfaip2, Tnfsf15, Tnip2, Tnni1, Tnpo2, Tnpo3, Tns2, Tns3, Tomm20, Tomm40l,
Tox, Tpcn2, Tpd52, Tpd52l2, Tph1, Tpr, TPSD1, Trabd, Traf3, Traf5, Traf7, Traip, Trappc11, Trib1, Trim39, Trim44, Trim66, Trim67, Trim7, Triobp, Trip13, Triqk, Trmt1l, Tshz2, Tsnax,
Tspan1, Tspan11, Tspan17, Tspan2, Tspan9, Ttc21b, Ttc22, Ttc33, Ttc9, Tub, Tubb4a, Twsg1, Txlna, Txnrd1, Uba6, Ubac2, Ubap1, Ubap2l, Ubash3b, Ube2b, Ube2h, Ube2j1, Ube2l6, Ube2v1, Ube4b,
Ubfd1, Ubr3, Ubtd2, Ubtf, Uchl1, Uck2, Ulk2, Unc119b, Unc13a, Unc13c, Unc13d, Unc5b, Unc5c, Unc5d, Upp1, Usb1, Usf3, Usp10, Usp2, Usp30, Usp31, Usp38, Usp4, Usp43, Usp46,
Usp6nl, Usp7, Ust, UTP14C, Utp15, Uvrag, Vangl2, Vash1, Vasn, Vat1l, Vdr, Vezf1, Vgll3, Vipr1, Virma, Vopp1, Vps13d, Vps18, Vps25, Vps37a, Vps37c, Vps37d, Vsig10, Vsir, Vstm2l,
Vwa5a, Wasf2, Wasf3, Washc4, Wbp1l, Wdcp, Wdfy2, Wdr20, Wdr25, Wdr44, Wdr45b, Wdr64, Wdr7, Wdr73, Wdtc1, Wnk3, Wnt1, Wnt2, Wnt6, Wscd1, Wwp2, Xkr5, Xkr6, Xkrx, Xpnpep3,
Xrn1, Xxylt1, Yju2b, Ypel2, Yrdc, Ythdf3, Ywhab, Zbtb2, Zbtb34, Zbtb37, Zbtb39, Zbtb40, Zbtb44, Zbtb46, Zbtb49, Zbtb7b, Zc3h4, Zc3h7b, Zcchc24, Zdhhc15, Zdhhc7, Zdhhc9, Zfand3, Zfhx4, Zfp12,
Zfp212, Zfp217, Zfp24, Zfp3, Zfp319, Zfp322a, Zfp365, Zfp367, Zfp36l1, Zfp36l2, Zfp37, Zfp382, Zfp418, Zfp422, Zfp428, Zfp507, Zfp512, Zfp512b, Zfp516, Zfp518b, Zfp568, Zfp609, Zfp618, Zfp629, Zfp652,
Zfp667, Zfp704, Zfp710, Zfyve19, Zfyve27, Zg16, Zic4, Zkscan1, Zkscan2, Zkscan3, Zmat3, Zmat5, Zmiz2, Zmym2, Zmym4, ZNF169, ZNF205, ZNF236, ZNF282, ZNF362, ZNF572, ZNF576, ZNF671, ZNF780A, ZNF862,
Znhit6, Znrf1, Zpbp2, Zscan20, Zscan22, Zscan29, Zscan30, ZSCAN31, Zxdc, Zzz3

Gene set: mmu-miR-1982.1
